Organism: Homo sapiens
Source: Harmonizome dataset MiRTarBase microRNA Targets
Set type: microRNA
Association: target gene-microRNA associations from low-throughput or high-throughput microRNA targeting studies
Measurement: association by data aggregation

Genes (383):
ABCC1, ACOT4, ACTN2, ACVR1B, ADAMTS17, ADCY9, ADO, AGK, AGPAT1, AKR7A2, ALDH1A3, ALDH3A2, ALDH3B2, ALG3, ANKRD31, ANXA11, AP1M1, AP3M1, APLP2, ARF4, ARG1, ARL15, ARMC10, ASB2, ATF5,
ATF7IP2, ATP1B3, AUP1, BCCIP, BCKDK, BCL2, BCL9L, BMPR2, BTG2, C10orf105, C11orf24, C17orf78, C19orf12, C1orf21, C3orf38, C5orf22, CACNG5, CAGE1, CALM3, CALU, CAMK2D, CANT1, CAPN15, CAPN2, CAPZA1,
CASP9, CAV1, CDC25B, CDC37, CDC42EP4, CFLAR, CHAMP1, CHD9, CHRNA2, CKAP4, CLEC4G, CLK3, CLN3, CNN3, CNOT8, COLEC12, COMMD7, CORO6, COXFA4, CPNE2, CRLS1, CRTAP, CRTC3, CTDSP1, CXCL5,
CYB561A3, DAZAP2, DBNL, DCAF12, DCAF17, DCAF7, DCTD, DDI2, DEFA5, DNAJC11, DNAJC27, DNAJC5, DOCK5, DRC2, DSC2, DTYMK, DUS1L, DUSP23, E2F2, EFHD2, EGFR, EHD1, EHD3, EIF2AK1, EIF2S3,
EIF3L, EIF4E, EIF4EBP2, EIF5A2, ENTPD6, ERI2, EXOC3, EXOSC2, FADD, FAM89B, FGF1, FLNA, FNDC4, FRS2, GALNT2, GBF1, GDNF, GFRA1, GINS1, GIT1, GJC1, GLDN, GLO1, GLS, GLT8D2,
GPAA1, GPR19, GRAMD1A, GRB2, GRINA, GTF3C5, HDLBP, HECTD3, HELLS, HMGN4, HNRNPU, HOXA3, HOXB5, HOXC12, HPCAL1, HPS6, HSPBP1, HTRA4, HYCC2, IDE, IFNE, IGF1R, IGFBP4, IGSF3, IGSF8,
IL12RB2, IL21R, ILF3, IRS1, IRS2, JADE3, JPH1, KCNH2, KCNJ14, KCNK13, KEAP1, KIF16B, KIF24, KMT5A, KPNB1, KRT7, KRT80, KRTAP11-1, KRTAP4-2, KRTAP4-7, LAMC2, LANCL1, LCE1E, LGALS3BP, LITAF,
LRP6, LRRC59, LUC7L2, LYPD3, LYPLA2, MAP1B, MAP2K2, MAPK9, MARCKSL1, MAS1L, MATR3, MEPCE, MGLL, MICALL1, MIF4GD, MOCS3, MPDU1, MRPL10, MS4A4A, MYEOV, NAV1, NBL1, NCEH1, NDC1, NDFIP2,
NFYA, NR1H2, NRSN2, NUDCD3, NXT2, OAS2, OR1A1, OSBPL11, OSBPL8, PAK1, PALS1, PAPPA, PARP11, PCED1B, PDE4D, PDGFC, PDIA3, PFN2, PHC2, PHF10, PIGH, PIK3CB, PITPNC1, PLEC, PLEKHB1,
PLEKHH1, PLPP3, PMEPA1, PMP2, PNISR, POLE3, POLE4, POLR2E, PPIF, PPP2R1B, PPRC1, PRDM8, PRDX1, PRRT3, PSME3, PTAR1, PTK2, PTK7, PTP4A2, RAB11FIP5, RAF1, RALA, RBM17, RBSN, RCC2,
RDH16, RELA, RFFL, RHBDF2, RIOX2, RNF114, RNF128, RNF38, RNF41, ROR1, RPL15, RPS19BP1, RPS3A, RRAS2, RSPRY1, RSU1, RUSC1, RWDD1, RYK, SAMSN1, SCAMP2, SCARB2, SDHC, SERP1, SERTAD2,
SERTAD3, SERTAD4, SETD1B, SGPL1, SH3BP4, SHISA5, SIGMAR1, SIRT2, SLC25A15, SLC25A37, SLC25A39, SLC25A44, SLC26A3, SLC35A5, SLC39A11, SLC52A2, SLC61A1, SLC6A9, SLC71A2, SLC75A1, SLC7A5, SMARCD1, SNAP29, SNAPIN, SNCA,
SNX29, SOCS2, SP7, SPATA2, SQSTM1, SRGAP2, SRM, SRSF1, SSU72, SSX1, ST3GAL5, STK40, SULT1C2, SUPT4H1, SUSD6, SZRD1, TAF1, TAF4, TAGLN, TAPBP, TBC1D2B, TCL1B, TCOF1, TFPI, TGM2,
TGOLN2, THAP12, TIMM50, TMED10, TMED2, TMEM134, TMEM38B, TMEM43, TMEM69, TMEM81, TMEM97, TMUB2, TNFAIP2, TNP1, TNRC6B, TOP2A, TPGS2, TRAM2, TRIM14, TRIM47, TRIM8, TRMT13, TRPA1, TSC22D4, TSEN34,
TSKU, TSN, TTLL12, TUSC2, UBE2R2, UBE3C, UBQLN4, UHRF1, UNC119, USP31, VAMP8, VPS13D, VPS26A, VPS4A, WASF2, WDR45, WFS1, WNT8B, XPR1, XRCC5, ZDHHC3, ZFAND4, ZNF264, ZNF365, ZNF436,
ZNF460, ZNF507, ZNF555, ZNF625, ZNF655, ZNF805, ZP3, ZYX

Gene set: hsa-miR-7-5p
Link: http://mirtarbase.mbc.nctu.edu.tw/php/detail.php?mirtid=MIRT000032
